GO term: intracellular magnesium ion homeostasis
Species: Aspergillus nidulans FGSC A4
Database: Gene Ontology annotations
Description: A homeostatic process involved in the maintenance of a steady state level of magnesium ions within a cell.
Identifier: GO:0010961
Synonyms: cellular magnesium ion homeostasis
Parent terms: is a magnesium ion homeostasis; is a intracellular monoatomic cation homeostasis
Aspect: biological process
Evidence codes: IBA biological aspect of ancestor

Genes annotated directly: involved in, IBA (4):
- ANIA_03231 (magnesium transporter CorA family protein)
- ANIA_05856 (uncharacterized protein)
- ANIA_06940 (magnesium transporter CorA family protein)
- ANIA_11138 (magnesium transporter CorA family protein)
